Organism: Bos taurus
Source: Gene Ontology annotations
Aspect: cellular component
Evidence codes: IBA biological aspect of ancestor

Genes annotated directly (2):
- ATG2A (autophagy related 2A): is active in, IBA
- ATG5 (autophagy related 5): is active in, IBA

GO term: phagophore
A disk-like structure that expands, rounds up into a cup-shaped structure, and eventually closes around its cargo (for example cytoplasmic components) to become an autophagosome or Cvt vesicle.
Identifier: GO:0061908
Parent terms: is a cellular anatomical structure; part of cytoplasm
